GO term: deacylase activity
Species: Schizosaccharomyces pombe
Database: Gene Ontology annotations
Description: Catalysis of the reaction: R-CO-X + H2O = R-COOH + HX, hydrolysis of an acyl group or groups from a substrate molecule.
Identifier: GO:0160215
Parent terms: is a catalytic activity
Child terms with annotated genes: aminoacyl-tRNA deacylase activity (9); acyl-CoA hydrolase activity (6); deacetylase activity (9); NAD-dependent protein lysine deacylase activity (3)
Aspect: molecular function
Evidence codes: IBA biological aspect of ancestor

Genes annotated directly (1):
- bst1 (GPI inositol deacylase): enables, IBA

Further genes annotated to more specific terms (24):
ach1, ala1, cda1, clr3, clr6, dtd1, gpi12, hos2, hst2, hst4, irs1, ism1, lrs1, prs1, say1, sir2, snr1, SPOM_SPAC3A12.08, SPOM_SPAC4G8.09, SPOM_SPAPB2B4.06, the13, the4, vrs1, vrs2
